Gene list: lat1
Species: Homo sapiens
Database: Enrichr library Jensen TISSUES
Set type: genes or proteins expressed in a tissue or cell type
Resource: http://tissues.jensenlab.org/

Genes (36):
LEAP2, MAP4K3, MTFMT, MTOR, RBFOX1, RPS6KB1, RRAGA, SLC15A1, SLC16A10, SLC16A2, SLC1A1, SLC1A4, SLC1A5, SLC2A1, SLC38A1, SLC38A2, SLC38A4, SLC38A5, SLC38A9, SLC3A1, SLC3A2, SLC43A1, SLC43A2, SLC5A10, SLC6A19,
SLC6A6, SLC7A2, SLC7A5, SLC7A6, SLC7A7, SLC7A8, SLC7A9, SLCO1C1, SLCO3A1, SLCO4A1, XK
